Organism: Mus musculus
Source: miEAA, GO Annotations indirect mature

microRNAs (2):
- mmu-miR-190a-5p
- mmu-miR-541-5p

microRNA set: calcium activated galactosylceramide scrambling (GO:0061591)
